Organism: Mus musculus
Source: Alliance of Genome Resources disease annotations
Evidence codes: IEA electronic annotation

Associated genes (5):
- Mbnl2 (muscleblind like splicing factor 2): implicated via orthology, IEA based on mbl (Dme)
- Mbnl3 (muscleblind like splicing factor 3): implicated via orthology, IEA based on mbl (Dme)
- Zcchc13 (zinc finger, CCHC domain containing 13): implicated via orthology, IEA based on CNBP (Dme), GIS2 (Sce)
- Cnbp (cellular nucleic acid binding protein): implicated via orthology, IEA based on CNBP (Dme), CNBP (Hsa), GIS2 (Sce)
- Mbnl1 (muscleblind like splicing regulator 1): implicated via orthology, IEA based on mbl (Dme)

Disease: myotonic dystrophy type 2
A myotonic disease that is characterized by myotonia and progressive, proximal muscle wasting and weakness affecting the skeletal and smooth muscles of the neck, shoulders, elbows and hips and has material basis in the autosomal dominant inheritance of the CNBP (ZNF9) gene containing an expansion of a CCTG repeat in intron one.
Identifier: DOID:0050759
Synonyms: proximal myotonic dystrophy; proximal myotonic myopathy; Ricker disease; Ricker syndrome
Parent terms: is a myotonic disease
